olfactory cortex (part 3 of 3)
Mus musculus, Alliance of Genome Resources curated wild-type expression

Identifier: EMAPA:17779
Parent terms: part of olfactory lobe
Child terms with annotated genes: olfactory cortex mantle layer (178); olfactory cortex marginal layer (222); olfactory cortex ventricular layer (378); piriform cortex (922); olfactory cortex subventricular zone (2); anterior olfactory nucleus (76); endopiriform nucleus (26); olfactory tract (32); olfactory tubercle (75)
Aspect: anatomical structure
Further genes annotated only to more specific terms: 756

Genes expressed here, continued:
- Pde2a: (TS22, RNA in situ) PMID:14681479
- Pde3b (phosphodiesterase 3B, cGMP-inhibited): (TS22, RNA in situ) PMID:14681479
- Pde4a (phosphodiesterase 4A, cAMP specific): (TS22, RNA in situ) PMID:14681479
- Pde4b (phosphodiesterase 4B, cAMP specific): (TS22, RNA in situ) PMID:14681479
- Pde4d: (TS22, RNA in situ) PMID:14681479
- Pde4dip: (TS22, RNA in situ) PMID:14681479
- Pde5a: (TS22, RNA in situ) PMID:14681479
- Pde6d: (TS22, RNA in situ) PMID:14681479
- Pde7a: (TS22, RNA in situ) PMID:14681479
- Pde8b: (TS22, RNA in situ) PMID:14681479
- Pde9a: (TS22, RNA in situ) PMID:14681479
- Pdgfa: (TS28, RNA in situ) PMID:1986867
- Pdgfra (platelet derived growth factor receptor, alpha polypeptide): (TS22, RNA in situ) PMID:14681479
- Pdha1: (TS22, RNA in situ) PMID:14681479
- Pdha2: (TS22, RNA in situ) PMID:14681479
- Pdhb: (TS22, RNA in situ) PMID:14681479
- Pdhx: (TS22, RNA in situ) PMID:14681479
- Pdk3 (pyruvate dehydrogenase kinase, isoenzyme 3): (TS22, RNA in situ) PMID:14681479
- Pds5a: (TS22, RNA in situ) PMID:14681479
- Pds5b (PDS5 cohesin associated factor B): (TS22, RNA in situ) PMID:14681479
- Pdxk: (TS22, RNA in situ) PMID:14681479
- Pdxp: (TS22, RNA in situ) PMID:14681479
- Per2: (TS22, RNA in situ) PMID:14681479
- Pex14 (peroxisomal biogenesis factor 14): (TS22, RNA in situ) PMID:14681479
- Pfkfb2: (TS22, RNA in situ) PMID:14681479
- Pfkfb3: (TS22, RNA in situ) PMID:14681479
- Pfkfb4: (TS22, RNA in situ) PMID:14681479
- Pfkl: (TS22, RNA in situ) PMID:14681479
- Pfkm: (TS22, RNA in situ) PMID:14681479
- Pfkp (phosphofructokinase, platelet): (TS22, RNA in situ) PMID:14681479
- Pgam1: (TS22, RNA in situ) PMID:14681479
- Pgam2: (TS22, RNA in situ) PMID:14681479
- Pgk1: (TS22, RNA in situ) PMID:14681479
- Pgm2: (TS22, RNA in situ) PMID:14681479
- Pgm2l1: (TS22, RNA in situ) PMID:14681479
- Pgrmc1: (TS22, RNA in situ) PMID:14681479
- Phb2: (TS22, RNA in situ) PMID:14681479
- Phc1: (TS22, RNA in situ) PMID:14681479
- Phgdh: (TS22, RNA in situ) PMID:14681479
- Phyh: (TS22, RNA in situ) PMID:14681479
- Pi4k2a: (TS22, RNA in situ) PMID:14681479
- Pi4ka: (TS22, RNA in situ) PMID:14681479
- Pigs: (TS22, RNA in situ) PMID:14681479
- Pik3c2b: (TS22, RNA in situ) PMID:14681479
- Pik3cd: (TS22, RNA in situ) PMID:14681479
- Pik3r3: (TS22, RNA in situ) PMID:14681479
- Pip4k2a: (TS28, RNA in situ) PMID:15018809; (TS22, RNA in situ) PMID:14681479
- Pip5k1a: (TS22, RNA in situ) PMID:14681479
- Pip5k1c: (TS22, RNA in situ) PMID:14681479
- Pisd: (TS22, RNA in situ) PMID:14681479
- Pkia: (TS22, RNA in situ) PMID:14681479
- Pklr: (TS22, RNA in situ) PMID:14681479
- Pkm: (TS22, RNA in situ) PMID:14681479
- Pla2g10: (TS22, RNA in situ) PMID:14681479
- Pla2g12a: (TS22, RNA in situ) PMID:14681479
- Pla2g15: (TS22, RNA in situ) PMID:14681479
- Pla2g2f: (TS22, RNA in situ) PMID:14681479
- Pla2g4e: (TS22, RNA in situ) PMID:14681479
- Pla2g5: (TS22, RNA in situ) PMID:14681479
- Plcb1: (TS22, RNA in situ) PMID:14681479
- Plcb3: (TS22, RNA in situ) PMID:14681479
- Plcb4 (phospholipase C, beta 4): (TS22, RNA in situ) PMID:14681479
- Plcd3: (TS22, RNA in situ) PMID:14681479
- Plcg1 (phospholipase C, gamma 1): (TS22, RNA in situ) PMID:14681479
- Plcl1: (TS22, RNA in situ) PMID:14681479
- Plcl2: (TS22, RNA in situ) PMID:14681479
- Plcxd2 (phosphatidylinositol-specific phospholipase C, X domain containing 2): (TS22, RNA in situ) PMID:14681479
- Plcz1: (TS22, RNA in situ) PMID:14681479
- Pld1: (TS22, RNA in situ) PMID:14681479
- Pld3: (TS22, RNA in situ) PMID:14681479
- Plk2: (TS22, RNA in situ) PMID:14681479
- Plod1: (TS22, RNA in situ) PMID:14681479
- Plod2: (TS22, RNA in situ) PMID:14681479
- Plp1: (TS22, RNA in situ) PMID:14681479
- Plpp1: (TS22, RNA in situ) PMID:14681479
- Plpp3: (TS22, RNA in situ) PMID:14681479
- Plxna3: (TS22, RNA in situ) PMID:14681479
- Plxna4: (TS24, RNA in situ) PMID:12591607
- Plxnb1: (TS22, RNA in situ) PMID:14681479
- Plxnb2: (TS22, RNA in situ) PMID:14681479
- Plxnc1: (TS22, RNA in situ) PMID:14681479
- Pmel: (TS22, RNA in situ) PMID:14681479
- Pmm1: (TS22, RNA in situ) PMID:14681479
- Pnck: (TS22, RNA in situ) PMID:14681479
- Pnp: (TS22, RNA in situ) PMID:14681479
- Pnpo: (TS22, RNA in situ) PMID:14681479
- Pnrc1: (TS22, RNA in situ) PMID:14681479
- Podxl: (TS24, RNA in situ) PMID:15661640; (TS22, RNA in situ) PMID:14681479
- Pofut2: (TS22, RNA in situ) PMID:14681479
- Pola2: (TS22, RNA in situ) PMID:14681479
- Pold1: (TS22, RNA in situ) PMID:14681479
- Pold3: (TS22, RNA in situ) PMID:14681479
- Pole3: (TS22, RNA in situ) PMID:14681479
- Pole4: (TS22, RNA in situ) PMID:14681479
- Polr1a: (TS22, RNA in situ) PMID:14681479
- Polr1d: (TS22, RNA in situ) PMID:14681479
- Polr1e: (TS22, RNA in situ) PMID:14681479
- Polr2b: (TS22, RNA in situ) PMID:14681479
- Polr2d (polymerase (RNA) II (DNA directed) polypeptide D): (TS22, RNA in situ) PMID:14681479
- Polr2h (polymerase (RNA) II (DNA directed) polypeptide H): (TS22, RNA in situ) PMID:14681479
- Polr2j: (TS22, RNA in situ) PMID:14681479
- Polr2l: (TS22, RNA in situ) PMID:14681479
- Polr3h: (TS22, RNA in situ) PMID:14681479
- Polr3k: (TS22, RNA in situ) PMID:14681479
- Pomgnt1: (TS22, RNA in situ) PMID:14681479
- Por: (TS22, RNA in situ) PMID:14681479
- Pou3f1: (TS22, RNA in situ) PMID:14681479
- Pou3f3: (TS22, RNA in situ) PMID:14681479
- Ppa1: (TS22, RNA in situ) PMID:14681479
- Ppat: (TS22, RNA in situ) PMID:14681479
- Ppcdc: (TS22, RNA in situ) PMID:14681479
- Ppox: (TS22, RNA in situ) PMID:14681479
- Ppp2ca: (TS22, RNA in situ) PMID:14681479
- Ppp2r1a (protein phosphatase 2, regulatory subunit A, alpha): (TS22, RNA in situ) PMID:14681479
- Ppt1 (palmitoyl-protein thioesterase 1): (TS22, RNA in situ) PMID:14681479
- Prc1: (TS22, RNA in situ) PMID:14681479
- Prdm12 (PR domain containing 12): (TS22, RNA in situ) PMID:14681479
- Prdm8: (TS21, immunohistochemistry) PMID:19616129
- Prdx1: (TS22, RNA in situ) PMID:14681479
- Prdx2: (TS22, RNA in situ) PMID:14681479
- Prdx3: (TS22, RNA in situ) PMID:14681479
- Prdx6: (TS22, RNA in situ) PMID:14681479
- Prdx6b: (TS22, RNA in situ) PMID:14681479
- Prim1: (TS22, RNA in situ) PMID:14681479
- Prim2: (TS22, RNA in situ) PMID:14681479
- Prkaca: (TS22, RNA in situ) PMID:14681479
- Prkacb: (TS22, RNA in situ) PMID:14681479
- Prkag2: (TS22, RNA in situ) PMID:14681479
- Prkar1b: (TS22, RNA in situ) PMID:14681479
- Prkca: (TS22, RNA in situ) PMID:14681479
- Prkcz: (TS22, RNA in situ) PMID:14681479
- Prmt2: (TS22, RNA in situ) PMID:14681479
- Prodh2: (TS22, RNA in situ) PMID:14681479
- Prpf40a: (TS22, RNA in situ) PMID:14681479
- Prrx1: (TS22, RNA in situ) PMID:14681479
- Prrx2 (paired related homeobox 2): (TS22, RNA in situ) PMID:14681479
- Prss12: (TS28, RNA in situ) PMID:10095086
- Prune1: (TS22, RNA in situ) PMID:14681479
- Prune2: (TS22, RNA in situ) PMID:14681479
- Psap: (TS22, RNA in situ) PMID:14681479
- Psat1 (phosphoserine aminotransferase 1): (TS22, RNA in situ) PMID:14681479
- Psmc3: (TS22, RNA in situ) PMID:14681479
- Psph: (TS22, RNA in situ) PMID:14681479
- Ptbp2: (TS22, RNA in situ) PMID:14681479
- Ptdss1: (TS22, RNA in situ) PMID:14681479
- Ptgis (prostaglandin I2 (prostacyclin) synthase): (TS22, RNA in situ) PMID:14681479
- Ptgs1: (TS22, RNA in situ) PMID:14681479
- Ptprd: (TS22, RNA in situ) PMID:14681479
- Ptprm: (TS22, RNA in situ) PMID:14681479
- Ptpro: (TS23, RNA in situ) PMID:21267068
- Ptprt: (TS22, RNA in situ) PMID:14681479
- Ptpru: (TS22, RNA in situ) PMID:14681479
- Pts: (TS22, RNA in situ) PMID:14681479
- Pygb (brain glycogen phosphorylase): (TS22, RNA in situ) PMID:14681479
- Qars1: (TS22, RNA in situ) PMID:14681479
- Qdpr: (TS22, RNA in situ) PMID:14681479
- Qtrt1: (TS22, RNA in situ) PMID:14681479
- Rad21: (TS22, RNA in situ) PMID:14681479
- Rad54b: (TS22, RNA in situ) PMID:14681479
- Rara (retinoic acid receptor, alpha): (TS22, RNA in situ) PMID:14681479
- Rarb: (TS26, immunohistochemistry) PMID:9240560
- Rars1 (arginyl-tRNA synthetase 1): (TS22, RNA in situ) PMID:14681479
- Rasgrf1: (TS22, RNA in situ) PMID:14681479
- Rbm4: (TS22, RNA in situ) PMID:14681479
- Rcan1: (TS22, RNA in situ) PMID:14681479
- Rdh13: (TS22, RNA in situ) PMID:14681479
- Rec8: (TS22, RNA in situ) PMID:14681479
- Reln: (TS21, immunohistochemistry) PMID:9742149; (TS22, RNA in situ) PMID:14681479
- Rev3l: (TS22, RNA in situ) PMID:14681479
- Rfx7: (TS22, RNA in situ) PMID:14681479
- Rgma: (TS22, RNA in situ) PMID:15053976
- Rgmb: (TS22, RNA in situ) PMID:14985445
- Rnf11: (TS22, RNA in situ) PMID:14681479
- Rnf149: (TS22, RNA in situ) PMID:14681479
- Rorb: (TS22, RNA in situ) PMID:14681479
- Rpn1: (TS22, RNA in situ) PMID:14681479
- Rpn2: (TS22, RNA in situ) PMID:14681479
- Rpp14 (ribonuclease P 14 subunit): (TS22, RNA in situ) PMID:14681479
- Rpp25 (ribonuclease P/MRP 25 subunit): (TS22, RNA in situ) PMID:14681479
- Rps6ka2 (ribosomal protein S6 kinase A2): (TS22, RNA in situ) PMID:14681479
- Rrm1: (TS22, RNA in situ) PMID:14681479
- Rrm2: (TS22, RNA in situ) PMID:14681479
- Rrm2b: (TS22, RNA in situ) PMID:14681479
- Rtn1: (TS22, immunohistochemistry) PMID:12036513
- Rtn2 (reticulon 2 (Z-band associated protein)): (TS22, RNA in situ) PMID:14681479
- Runx1t1: (TS22, RNA in situ) PMID:14681479
- Rxrg: (TS22, RNA in situ) PMID:14681479
- Ryk: (TS22, RNA in situ) PMID:14681479
- S100a10: (TS22, RNA in situ) PMID:14681479
- Samd3: (TS22, RNA in situ) PMID:14681479
- Sars2: (TS22, RNA in situ) PMID:14681479
- Sat1: (TS22, RNA in situ) PMID:14681479
- Satb1 (special AT-rich sequence binding protein 1): (TS22, RNA in situ) PMID:14681479
- Sbk1 (SH3-binding kinase 1): (TS22, RNA in situ) PMID:14681479
- Scaf4: (TS22, RNA in situ) PMID:14681479
- Scd2 (stearoyl-Coenzyme A desaturase 2): (TS22, RNA in situ) PMID:14681479
- Scg2: (TS22, RNA in situ) PMID:14681479
- Sdha: (TS22, RNA in situ) PMID:14681479
- Sdhb (succinate dehydrogenase complex, subunit B, iron sulfur (Ip)): (TS22, RNA in situ) PMID:14681479
- Sdhc: (TS22, RNA in situ) PMID:14681479
- Sdhd: (TS22, RNA in situ) PMID:14681479
- Sec11c: (TS22, RNA in situ) PMID:14681479
- Sem1: (TS22, RNA in situ) PMID:14681479
- Sema3a: (TS22, RNA in situ) PMID:14681479
- Sema3c: (TS22, RNA in situ) PMID:14681479
- Sema5a: (TS22, RNA in situ) PMID:14681479
- Sema7a: (TS22, RNA in situ) PMID:14681479
- Septin5: (TS22, RNA in situ) PMID:14681479
- Septin7: (TS22, RNA in situ) PMID:14681479
- Sertad4b: (TS22, RNA in situ) PMID:14681479
- Setd5: (TS22, RNA in situ) PMID:14681479
- Setmar: (TS22, RNA in situ) PMID:14681479
- Sfn: (TS22, RNA in situ) PMID:14681479
- Sfrp1: (TS22, RNA in situ) PMID:14681479
- Sfrp2: (TS22, RNA in situ) PMID:14681479
- Sgk3: (TS22, RNA in situ) PMID:14681479
- Sh3bgr: (TS22, RNA in situ) PMID:14681479
- Shroom1: (TS22, RNA in situ) PMID:14681479
- Siah1b: (TS22, RNA in situ) PMID:14681479
- Sik1: (TS22, RNA in situ) PMID:14681479
- Six2 (sine oculis-related homeobox 2): (TS22, RNA in situ) PMID:14681479
- Sla: (TS22, RNA in situ) PMID:14681479
- Slc12a9: (TS22, RNA in situ) PMID:14681479
- Slc13a1: (TS22, RNA in situ) PMID:14681479
- Slc13a2: (TS22, RNA in situ) PMID:14681479
- Slc14a1: (TS22, RNA in situ) PMID:14681479
- Slc16a14: (TS22, RNA in situ) PMID:14681479
- Slc16a7: (TS22, RNA in situ) PMID:14681479
- Slc19a1: (TS22, RNA in situ) PMID:14681479
- Slc1a1: (TS22, RNA in situ) PMID:14681479
- Slc20a1: (TS22, RNA in situ) PMID:14681479
- Slc22a13: (TS22, RNA in situ) PMID:14681479
- Slc22a17: (TS22, RNA in situ) PMID:14681479
- Slc25a22: (TS22, RNA in situ) PMID:14681479
- Slc25a3: (TS22, RNA in situ) PMID:14681479
- Slc27a1: (TS22, RNA in situ) PMID:14681479
- Slc27a3: (TS22, RNA in situ) PMID:14681479
- Slc2a12: (TS22, RNA in situ) PMID:14681479
- Slc30a1 (solute carrier family 30 (zinc transporter), member 1): (TS22, RNA in situ) PMID:14681479
- Slc31a1: (TS22, RNA in situ) PMID:14681479
- Slc32a1: (TS22, RNA in situ) PMID:14681479
- Slc35e4: (TS22, RNA in situ) PMID:14681479
- Slc35f2: (TS22, RNA in situ) PMID:14681479
- Slc38a10: (TS22, RNA in situ) PMID:14681479
- Slc39a1: (TS22, RNA in situ) PMID:14681479
- Slc39a3: (TS22, RNA in situ) PMID:14681479
- Slc3a1: (TS22, RNA in situ) PMID:14681479
- Slc41a3 (solute carrier family 41, member 3): (TS22, RNA in situ) PMID:14681479
- Slc4a10: (TS22, RNA in situ) PMID:14681479
- Slc4a3 (solute carrier family 4 (anion exchanger), member 3): (TS22, RNA in situ) PMID:14681479
- Slc4a8: (TS22, RNA in situ) PMID:14681479
- Slc5a3: (TS22, RNA in situ) PMID:14681479
- Slc67a1: (TS22, RNA in situ) PMID:14681479
- Slc6a1: (TS22, RNA in situ) PMID:14681479
- Slc6a17: (TS22, RNA in situ) PMID:14681479
- Slc6a8: (TS22, RNA in situ) PMID:14681479
- Slc7a4: (TS22, RNA in situ) PMID:14681479
- Slc8a1: (TS22, RNA in situ) PMID:14681479
- Slc9a8: (TS22, RNA in situ) PMID:14681479
- Slco4c1: (TS22, RNA in situ) PMID:14681479
- Smad1: (TS22, RNA in situ) PMID:14681479
- Smad5: (TS22, RNA in situ) PMID:14681479
- Smarca4: (TS22, RNA in situ) PMID:14681479
- Smc2: (TS22, RNA in situ) PMID:14681479
- Smc4: (TS22, RNA in situ) PMID:14681479
- Smim11: (TS22, RNA in situ) PMID:14681479
- Smpd1: (TS22, RNA in situ) PMID:14681479
- Smpd2: (TS22, RNA in situ) PMID:14681479
- Smpd3 (sphingomyelin phosphodiesterase 3, neutral): (TS22, RNA in situ) PMID:14681479
- Snw1: (TS22, RNA in situ) PMID:14681479
- Socs2: (TS28, RNA in situ) PMID:10867663; (TS27, RNA in situ) PMID:10867663
- Sod1: (TS22, RNA in situ) PMID:14681479
- Sod2 (superoxide dismutase 2, mitochondrial): (TS22, RNA in situ) PMID:14681479
- Son: (TS22, RNA in situ) PMID:14681479
- Sox1: (TS22, RNA in situ) PMID:14681479
- Sox11: (TS22, RNA in situ) PMID:14681479
- Sox2: (TS22, RNA in situ) PMID:14681479
- Sox3: (TS22, RNA in situ) PMID:14681479
- Sox4: (TS22, RNA in situ) PMID:14681479
- Sox5: (TS22, RNA in situ) PMID:14681479
- Sox9: (TS22, RNA in situ) PMID:14681479
- Spag5: (TS22, RNA in situ) PMID:14681479
- Spast: (TS22, RNA in situ) PMID:14681479
- Spcs1: (TS22, RNA in situ) PMID:14681479
- Spcs2: (TS22, RNA in situ) PMID:14681479
- Sphk2: (TS22, RNA in situ) PMID:14681479
- Spi1: (TS22, RNA in situ) PMID:14681479
- Spock1: (TS22, RNA in situ) PMID:10640720; (TS24, RNA in situ) PMID:10640720
- Spr: (TS22, RNA in situ) PMID:14681479
- Sptlc2: (TS22, RNA in situ) PMID:14681479
- Srebf1: (TS22, RNA in situ) PMID:14681479
- Srgap3: (TS22, RNA in situ) PMID:14681479
- Srm: (TS22, RNA in situ) PMID:14681479
- Srpk1: (TS22, RNA in situ) PMID:14681479
- Sst: (TS22, RNA in situ) PMID:14681479
- St3gal1: (TS22, RNA in situ) PMID:14681479
- St3gal3: (TS22, RNA in situ) PMID:14681479
- St6gal1: (TS22, RNA in situ) PMID:14681479
- St6galnac5: (TS22, RNA in situ) PMID:14681479
- St8sia1: (TS22, RNA in situ) PMID:14681479
- Stag2: (TS22, RNA in situ) PMID:14681479
- Stil: (TS22, RNA in situ) PMID:14681479
- Stk25: (TS22, RNA in situ) PMID:14681479
- Stmn3: (TS22, RNA in situ) PMID:14681479
- Stmn4: (TS22, RNA in situ) PMID:14681479
- Sucla2: (TS22, RNA in situ) PMID:14681479
- Suclg1: (TS22, RNA in situ) PMID:14681479
- Suclg2 (succinate-Coenzyme A ligase, GDP-forming, beta subunit): (TS22, RNA in situ) PMID:14681479
- Sult2b1: (TS22, RNA in situ) PMID:14681479
- Suox: (TS22, RNA in situ) PMID:14681479
- Supt16: (TS22, RNA in situ) PMID:14681479
- Suv39h1: (TS22, RNA in situ) PMID:14681479
- Sv2a: (TS22, RNA in situ) PMID:14681479
- Sv2b: (TS22, RNA in situ) PMID:14681479
- Svop: (TS22, RNA in situ) PMID:14681479
- Sybu (syntabulin (syntaxin-interacting)): (TS23, RNA in situ) PMID:21267068
- Syncrip: (TS22, RNA in situ) PMID:14681479
- Syne1 (spectrin repeat containing, nuclear envelope 1): (TS22, RNA in situ) PMID:14681479
- Syne2: (TS22, RNA in situ) PMID:14681479
- Synj1: (TS22, RNA in situ) PMID:14681479
- Syt1: (TS22, RNA in situ) PMID:14681479
- Syt11: (TS22, RNA in situ) PMID:14681479
- Syt13: (TS22, RNA in situ) PMID:14681479
- Syt2: (TS22, RNA in situ) PMID:14681479
- Syt3: (TS22, RNA in situ) PMID:14681479
- Syt4: (TS22, RNA in situ) PMID:14681479
- Syt5: (TS22, RNA in situ) PMID:14681479
- Syt6: (TS22, RNA in situ) PMID:14681479
- Syt7: (TS22, RNA in situ) PMID:14681479
- Tab2: (TS22, RNA in situ) PMID:14681479
- Tac1: (TS22, RNA in situ) PMID:14681479
- Taf1d: (TS22, RNA in situ) PMID:14681479
- Taf3: (TS22, RNA in situ) PMID:14681479
- Taldo1: (TS22, RNA in situ) PMID:14681479
- Tap1 (transporter 1, ATP-binding cassette, sub-family B (MDR/TAP)): (TS22, RNA in situ) PMID:14681479
- Tars1: (TS22, RNA in situ) PMID:14681479
- Tars3: (TS22, RNA in situ) PMID:14681479
- Tbk1: (TS22, RNA in situ) PMID:14681479
- Tbr1: (TS22, RNA in situ) PMID:14681479; (TS22, RNA in situ) PMID:10342446; 1 more
- Tcf12 (transcription factor 12): (TS22, RNA in situ) PMID:14681479
- Tcf4: (TS22, RNA in situ) PMID:14681479
- Tcf7l1: (TS22, RNA in situ) PMID:14681479
- Tcf7l2: (TS22, RNA in situ) PMID:14681479
- Tecr (trans-2,3-enoyl-CoA reductase): (TS22, RNA in situ) PMID:14681479
- Tenm1: (TS22, RNA in situ) PMID:14681479
- Tenm2: (TS22, RNA in situ) PMID:14681479
- Tenm3: (TS22, RNA in situ) PMID:14681479
- Tesk2: (TS22, RNA in situ) PMID:14681479
- Tfap2d (transcription factor AP-2, delta): (TS25, RNA in situ) PMID:14572467
- Tgds: (TS22, RNA in situ) PMID:14681479
- Tgif2: (TS22, RNA in situ) PMID:14681479
- Tgm3: (TS22, RNA in situ) PMID:14681479
- Th: (TS22, RNA in situ) PMID:14681479
- Thra: (TS22, RNA in situ) PMID:14681479
- Thtpa: (TS22, RNA in situ) PMID:14681479
- Tkt: (TS22, RNA in situ) PMID:14681479
- Tle1: (TS22, RNA in situ) PMID:14681479
- Tle3: (TS22, RNA in situ) PMID:14681479
- Tle5: (TS22, RNA in situ) PMID:14681479
- Tm7sf2: (TS22, RNA in situ) PMID:14681479
- Tmeff1: (TS22, RNA in situ) PMID:14681479
- Tmem131l: (TS22, RNA in situ) PMID:14681479
- Tmem176b: (TS22, RNA in situ) PMID:14681479
- Tmem50b: (TS22, RNA in situ) PMID:14681479
- Tmod3: (TS22, RNA in situ) PMID:14681479
- Tmpo: (TS22, RNA in situ) PMID:14681479
- Tnni3: (TS22, RNA in situ) PMID:14681479
- Tnrc6a: (TS22, RNA in situ) PMID:14681479
- Tomm70a: (TS22, RNA in situ) PMID:14681479
- Top2a: (TS22, RNA in situ) PMID:14681479
- Tpi1: (TS22, RNA in situ) PMID:14681479
- Traf4: (TS22, RNA in situ) PMID:14681479
- Trank1: (TS23, RNA in situ) PMID:21267068
- Trappc10: (TS22, RNA in situ) PMID:14681479
- Trhr: (TS22, RNA in situ) PMID:14681479
- Trim25: (TS22, RNA in situ) PMID:14681479
- Trim9 (tripartite motif-containing 9): (TS22, RNA in situ) PMID:14681479
- Trip13: (TS22, RNA in situ) PMID:14681479
- Trp53bp2 (transformation related protein 53 binding protein 2): (TS22, RNA in situ) PMID:14681479
- Trp53inp1: (TS22, RNA in situ) PMID:14681479
- Trpm2: (TS22, RNA in situ) PMID:14681479
- Tsc22d1: (TS22, RNA in situ) PMID:14681479
- Tst: (TS22, RNA in situ) PMID:14681479
- Ttc3: (TS22, RNA in situ) PMID:14681479
- Ttyh1: (TS22, RNA in situ) PMID:14681479
- Tub: (TS21, RNA in situ) PMID:9700199; (TS28, RNA in situ) PMID:9700199; 2 more
- Tubb4a: (TS22, RNA in situ) PMID:14681479
- Tusc3: (TS22, RNA in situ) PMID:14681479
- Twf1: (TS22, RNA in situ) PMID:14681479
- Txnip: (TS22, RNA in situ) PMID:14681479
- Txnrd1: (TS22, RNA in situ) PMID:14681479
- Tyms: (TS22, RNA in situ) PMID:14681479
- Ube2g2: (TS22, RNA in situ) PMID:14681479
- Ube2k: (TS22, RNA in situ) PMID:14681479
- Ube3b: (TS22, RNA in situ) PMID:14681479
- Ube3c: (TS22, RNA in situ) PMID:14681479
- Ube4b: (TS22, RNA in situ) PMID:14681479
- Ubr4: (TS22, RNA in situ) PMID:14681479
- Uchl1: (TS22, RNA in situ) PMID:14681479
- Uck2: (TS22, RNA in situ) PMID:14681479
- Ugdh: (TS22, RNA in situ) PMID:14681479
- Ugt2b34: (TS22, RNA in situ) PMID:14681479
- Ulk2: (TS22, RNA in situ) PMID:14681479
- Unc5b: (TS23, RNA in situ) PMID:21267068
- Uqcr11 (ubiquinol-cytochrome c reductase, complex III subunit XI): (TS22, RNA in situ) PMID:14681479
- Uqcrb: (TS22, RNA in situ) PMID:14681479
- Uqcrc1 (ubiquinol-cytochrome c reductase core protein 1): (TS22, RNA in situ) PMID:14681479
- Uqcrc2: (TS22, RNA in situ) PMID:14681479
- Uqcrh: (TS22, RNA in situ) PMID:14681479
- Uqcrq: (TS22, RNA in situ) PMID:14681479
- Urod: (TS22, RNA in situ) PMID:14681479
- Uros: (TS22, RNA in situ) PMID:14681479
- Usp16: (TS22, RNA in situ) PMID:14681479
- Usp24: (TS23, RNA in situ) PMID:21267068
- Vamp2: (TS22, RNA in situ) PMID:14681479
- Vdac2: (TS22, RNA in situ) PMID:14681479
- Vim: (TS22, RNA in situ) PMID:14681479
- Vldlr (very low density lipoprotein receptor): (TS28, western) PMID:19393635; (TS28, RNase protection) PMID:19393635; 1 more
- Vma22: (TS21, RNA in situ) PMID:16378758
- Vps26c: (TS22, RNA in situ) PMID:14681479
- Wars1: (TS22, RNA in situ) PMID:14681479
- Wars2: (TS22, RNA in situ) PMID:14681479
- Wfs1: (TS24, RNA in situ) PMID:24694561
- Wif1: (TS22, RNA in situ) PMID:14681479
- Wnk1: (TS22, RNA in situ) PMID:14681479
- Wnt4: (TS22, RNA in situ) PMID:14681479
- Wnt7a: (TS22, RNA in situ) PMID:14681479
- Wnt7b: (TS22, RNA in situ) PMID:14681479
- Wnt8a: (TS22, RNA in situ) PMID:14681479
- Wnt9b: (TS22, RNA in situ) PMID:14681479
- Wt1: (TS22, RNA in situ) PMID:14681479
- Xpo1: (TS22, RNA in situ) PMID:14681479
- Yars1: (TS22, RNA in situ) PMID:14681479
- Ywhae: (TS22, RNA in situ) PMID:14681479
- Ywhag: (TS22, RNA in situ) PMID:14681479
- Ywhah: (TS22, RNA in situ) PMID:14681479
- Zbtb16: (TS22, RNA in situ) PMID:14681479
- Zbtb20: (TS22, RNA in situ) PMID:14681479
- Zdhhc2 (zinc finger, DHHC domain containing 2): (TS23, RNA in situ) PMID:21267068
- Zeb2: (TS22, RNA in situ) PMID:14681479
- Zfand5: (TS22, RNA in situ) PMID:14681479
- Zfp358: (TS22, RNA in situ) PMID:14681479
- Zfp516: (TS22, RNA in situ) PMID:14681479
- Zfp558: (TS22, RNA in situ) PMID:14681479
- Zfp788: (TS22, RNA in situ) PMID:14681479
- Zhx3: (TS22, RNA in situ) PMID:14681479
